oxidoreductase activity, acting on the aldehyde or oxo group of donors, NAD or NADP as acceptor
Caenorhabditis elegans, Gene Ontology annotations

Catalysis of an oxidation-reduction (redox) reaction in which an aldehyde or ketone (oxo) group acts as a hydrogen or electron donor and reduces NAD or NADP.

Identifier: GO:0016620
Parent terms: is a oxidoreductase activity, acting on the aldehyde or oxo group of donors
Child terms with annotated genes: aldehyde dehydrogenase [NAD(P)+] activity (10); glutamate-5-semialdehyde dehydrogenase (NADP+) activity (1); methylmalonate-semialdehyde dehydrogenase (acylating, NAD+) activity (1); succinate-semialdehyde dehydrogenase [NAD(P)+] activity (1); glyceraldehyde-3-phosphate dehydrogenase (phosphorylating, [NAD(P)+] ) activity (4); long-chain-fatty-acyl-CoA reductase (NADP+) activity (1); alcohol-forming very long-chain fatty acyl-CoA reductase (NADP+) activity (1); alcohol-forming long-chain fatty acyl-CoA reductase (NADP+) activity (1)
Aspect: molecular function
Evidence codes: IBA biological aspect of ancestor; IEA electronic annotation

Genes annotated directly (1):
- alh-10 (Aldehyde dehydrogenase domain-containing protein): enables, IBA

Genes annotated directly: enables, IEA (8):
fard-1 alh-5 alh-4 htip-2 gpd-1 gpd-3 gpd-4 gpd-2

Further genes annotated to more specific terms (11):
alh-1, alh-11, alh-12, alh-13, alh-2, alh-3, alh-6, alh-7, alh-8, alh-9, let-767
